# SH2D3A

Organism: Homo sapiens
Source: miEAA, miRTarBase mature

microRNAs (2):
hsa-miR-335-5p, hsa-miR-124-3p
